Set: seminal plasma
Species: Homo sapiens
Database: Harmonizome dataset TISSUES Text-mining Tissue Protein Expression Evidence Scores
Description: The fluid portion of the semen, in which the spermatozoa are suspended. (BRENDA Tissue and Enzyme Source Ontology, BTO_0001232)
Set type: tissue
Association: protein-tissue associations from automated text-mining of biomedical literature
Measurement: association by text-mining

Genes (312):
ACR, MSMB, KLK3, SEMG1, ACP3, SEMG2, SERPINA5, PIP, PAEP, CD79A, CRISP3, TCP11, KLK2, SOD2, SYPL1, LTF, ALB, KLK1, CTRL, AZGP1, TF, SPINK2, LDHC, NT5E, CAT,
CYP4F8, ZPBP, CRISP1, GPX4, OR8U3, SPAG9, GPX5, ZNRF4, GPX1, MSH6, PGC, VCL, CD52, CSN1S1, AZU1, SERPINA4, PLA2G1B, FN1, SLPI, LAP3, CENPV, EPPIN, ACE, ELANE, B4GALNT4,
ALPG, PLA2G7, IGFBP3, IGF1, KLK13, BDH2, ALPL, ALPP, PRL, PAPPA, ZNF169, CD4, NPC2, RNASEH2A, KLK14, SERPINB6, ATAD2, PTGDS, NDUFAB1, TSPO, AMH, SNAP29, CNDP2, HEXD, CD46,
GNRH1, SHBG, MGAM, CST1, SPDYA, SHMT1, XPNPEP3, CPQ, CLU, IGFBP2, SORD, BSPH1, TES, CXCL8, LGALS3BP, SPATA1, GOT1, CST5, FUCA1, KLKB1, FUT5, PRSS8, CD59, KNG1, GGT1,
DNAH8, XPNPEP2, GOT2, CST4, CST9, TRIM26, IL1B, PGF, ADCY2, FUCA2, RXFP1, PLG, NGF, KLK11, GSR, TEX101, GLIPR2, DPP4, MANBA, GIMAP6, PSAP, LDHA, HSPA9, SERPINB1, C3,
KLK6, IL6, LGALS3, PRM2, EZR, CST3, CALCA, HEXB, DPP7, GUSB, TGFB1, FOLH1, PLAT, HEXA, MEIS2, KLK4, ANXA5, ABO, PTGES, DEFB126, SCGB1A1, PTGER2, TIMP2, LYZ, AR,
FST, DNAH14, DNAH12, KLK8, GLB1, SPAG11B, TFPI2, TNF, ANGPTL6, ENPP3, ART5, HPN, TMEM200C, TMEM200A, SMOX, CAMP, LNPEP, GSTA1, ZP3, HTRA2, CATSPER1, RPSA, CCR5, SGPL1, SERPINC1,
ANPEP, HGFAC, PARK7, DNAH5, SP3, ST14, CALM3, CALM2, SPARC, CALM1, IGFBP1, GSTA3, PSMG3, GSTA4, GSTA2, CTSH, SPOCK2, DDX4, PSMA6, NPPC, CRAT, CES5A, CSF2, PSMA3, LDHAL6B,
ANXA4, CP, TGM4, MRC1, PTGS2, PROK2, RXFP2, DNAH9, GSTM1, NKX1-1, TRH, NUCB1, ENPP2, SEMA6B, KIF22, FUT1, PLAU, IL10, HSPA4, POMC, DYNC1H1, IL2, H2BC18, H2BC26, PLA2G2A,
H2BC9, TGM3, CTSG, H2BC5, A2M, PI3, CTSC, H2BC1, CTSB, SCGB1D2, FCGBP, PEBP1, CFAP410, H2BC7, H2BC4, SERPINF2, PEBP4, SPP1, ADM, FETUB, CD55, SOD3, PREP, AKR1C3, MUC20,
ZFYVE9, CDIPT, NCOA4, GPI, LDHAL6A, CPE, HSPA14, INSL6, FOXP3, SERPINA6, CST2, PIK3R3, LEP, CCL3, ARSA, IFI30, ATP11A, PCLAF, PBRM1, MUC6, PDIA3, PSG8, CCNK, SAMD11, CELA2A,
GCOM1, NUP88, INSL5, GPT, LEPR, TGM1, AK1, CCL20, RNASE1, CPB1, B2M, DKK3, GSTM5, PLBD2, SLC39A2, LMAN1, SPOCK1, CAMKV, CDSN, PSCA, ITGA2, ADA, F3, FCGR3A, USP1,
MME, QSOX1, APOA1, GAN, RBMS2, XPNPEP1, SLC15A3, CD209, XYLT2, TKTL1, MAL2, ENO1
